Organism: Homo sapiens
Source: DisGeNET, curated associations
Class: Disease or Syndrome

Associated genes (21):
- UMOD (uromodulin): score 0.46; GENOMICS_ENGLAND; 0 papers
- SLC12A3 (solute carrier family 12 member 3): score 0.40; GENOMICS_ENGLAND; 0 papers
- CLCN5 (Cl-/H+ antiporter 5): score 0.31; GENOMICS_ENGLAND; 0 papers
- CCL2 (C-C motif chemokine ligand 2): score 0.31; CTD; 1 papers
- SLC4A1 (solute carrier family 4 member 1 (Diego blood group)): score 0.31; GENOMICS_ENGLAND; 0 papers
- ALB (albumin): score 0.30; CTD; 4 papers
- ATP6V1B1 (ATPase H+ transporting V1 subunit B1): score 0.30; GENOMICS_ENGLAND; 0 papers
- CRP (C-reactive protein): score 0.30; CTD; 1 papers
- CYP2C9 (cytochrome P450 family 2 subfamily C member 9): score 0.30; CTD; 1 papers
- CYP2D6 (cytochrome P450 family 2 subfamily D member 6 (gene/pseudogene)): score 0.30; CTD; 1 papers
- DCN (decorin): score 0.30; CTD; 1 papers
- DHCR7 (7-dehydrocholesterol reductase): score 0.30; GENOMICS_ENGLAND; 0 papers
- GLA (galactosidase alpha): score 0.30; GENOMICS_ENGLAND; 0 papers
- NGF (nerve growth factor): score 0.30; CTD; 1 papers
- REN (renin): score 0.30; GENOMICS_ENGLAND; 0 papers
- CCL1 (C-C motif chemokine ligand 1): score 0.30; CTD; 1 papers
- CCL7 (C-C motif chemokine ligand 7): score 0.30; CTD; 1 papers
- SLC3A1 (solute carrier family 3 member 1): score 0.30; GENOMICS_ENGLAND; 0 papers
- THBS1 (thrombospondin 1): score 0.30; CTD; 1 papers
- SLC7A9 (solute carrier family 7 member 9): score 0.30; GENOMICS_ENGLAND; 0 papers
- SLC16A12 (solute carrier family 16 member 12): score 0.30; GENOMICS_ENGLAND; 0 papers

Disease: Nephritis, Tubulointerstitial
UMLS: C0041349
